AURKA
Homo sapiens, Harmonizome dataset PhosphoSitePlus Substrates of Kinases

aurora kinase A. The protein encoded by this gene is a cell cycle-regulated kinase that appears to be involved in microtubule formation and/or stabilization at the spindle pole during chromosome segregation. The encoded protein is found at the centrosome in interphase cells and at the spindle poles in mitosis. This gene may play a role in tumor development and progression. A processed pseudogene of this gene has been found on chromosome 1, and an unprocessed pseudogene has been found on chromosome 10. Multiple transcript variants encoding the same protein have been found for this gene. [provided by RefSeq, Jul 2008] (NCBI Entrez Gene Database, 6790)

Link: http://www.ncbi.nlm.nih.gov/gene/6790
Set type: kinase
Association: substrate-kinase associations from low-throughput or high-throughput phosphoproteomics data
Measurement: association by data aggregation

Genes (39):
CENPA NUMA1 LIMK2 H3C1 DCTN1 CETN2 GSK3B AR MBD3 TP73 PARD3 GMNN RASSF1 PHLDA1 LATS2 WWC1 FADD MCM2 TP53 PLK1 CRMP1 BRCA1 RALA MAP9 ESR1
BCL2L11 CPEB1 TACC3 CDC25B VHL MAPRE3 NDEL1 NEDD1 DLGAP5 PIN1 FAF1 ARPC1B MYBBP1A AURKA
